Organism: Homo sapiens
Source: GenCC gene-disease validity submissions

Genes (1):
- B3GALT6 (beta-1,3-galactosyltransferase 6): strong (autosomal recessive, Ambry Genetics); strong (autosomal recessive, Genomics England PanelApp); strong (autosomal recessive, Labcorp Genetics (formerly Invitae)) PMID:23664117 PMID:23664118; definitive (autosomal recessive, G2P) PMID:23664117 PMID:29443383; 1 more

Disease: Ehlers-Danlos syndrome, spondylodysplastic type, 2
Identifier: MONDO:0014139
